microRNA set: viral capsid secondary envelopment (GO:0046745)
Species: Homo sapiens
Database: miEAA, GO Annotations indirect mature

microRNAs (23):
- hsa-miR-1-3p
- hsa-miR-1183
- hsa-miR-122-5p
- hsa-miR-1236-5p
- hsa-miR-1278
- hsa-miR-192-3p
- hsa-miR-218-5p
- hsa-miR-3659
- hsa-miR-4510
- hsa-miR-4663
- hsa-miR-4712-3p
- hsa-miR-4765
- hsa-miR-6077
- hsa-miR-6081
- hsa-miR-6127
- hsa-miR-6129
- hsa-miR-6130
- hsa-miR-6133
- hsa-miR-6165
- hsa-miR-6873-5p
- hsa-miR-7160-5p
- hsa-miR-8077
- hsa-miR-873-5p
